regulation of endocytosis
Candida albicans SC5314, Gene Ontology annotations

Any process that modulates the frequency, rate or extent of endocytosis.

Identifier: GO:0030100
Parent terms: is a regulation of transport; is a regulation of cellular component organization
Regulates: regulates endocytosis
Child terms with annotated genes: negative regulation of endocytosis (1); regulation of phagocytosis (1)
Aspect: biological process
Evidence codes: IEA electronic annotation

Genes annotated directly (1):
- CDC24 (Rho family guanine nucleotide exchange factor): acts upstream of or within, IEA

Further genes annotated to more specific terms (1):
- CHK1 (Chk1p)
